GO term: cellular response to fatty acid
Species: Arabidopsis thaliana
Database: Gene Ontology annotations
Description: Any process that results in a change in state or activity of a cell (in terms of movement, secretion, enzyme production, gene expression, etc.) as a result of a fatty acid stimulus.
Identifier: GO:0071398
Parent terms: is a response to fatty acid; is a cellular response to lipid; is a cellular response to oxygen-containing compound
Child terms with annotated genes: cellular response to jasmonic acid stimulus (97)
Aspect: biological process
Evidence codes: IEA electronic annotation; IEP expression pattern

Genes annotated directly (4):
- ACO2: involved in, IEP PMID:17993622; IEA
- ACO1: involved in, IEP PMID:17993622
- AT1G12010 (2-oxoglutarate (2OG) and Fe(II)-dependent oxygenase superfamily protein): involved in, IEP PMID:17993622; IEA
- EFE (ethylene-forming enzyme): involved in, IEP PMID:17993622; IEA

Further genes annotated to more specific terms (97):
- AGB1 (GTP binding protein beta 1)
- AO1
- AOC1 (allene oxide cyclase 1)
- AOC2 (allene oxide cyclase 2)
- AOC3 (allene oxide cyclase 3)
- AOC4 (allene oxide cyclase 4)
- AP4.3A (protein kinase family protein)
- AT2G39260 (regulator of nonsense transcripts UPF2)
- AT3G14395 (uncharacterized protein)
- AT3G15356 (Legume lectin family protein)
- AT3G22275 (jasmonate ZIM-domain protein)
- AT3G42830 (RING/U-box superfamily protein)
- AT5G42190 (E3 ubiquitin ligase SCF complex subunit SKP1/ASK1 family protein)
- AT5G59140 (BTB/POZ domain-containing protein)
- BOP1 (Ankyrin repeat family protein / BTB/POZ domain-containing protein)
- BOP2 (Ankyrin repeat family protein / BTB/POZ domain-containing protein)
- COI1 (RNI-like superfamily protein)
- CPR5 (CPR5 protein)
- CUL1 (cullin 1)
- CUL2 (cullin 2)
- DGD1 (UDP-Glycosyltransferase superfamily protein)
- DWF4 (Cytochrome P450 superfamily protein)
- EER4 (Transcription initiation factor TFIID subunit A)
- EGL3 (basic helix-loop-helix (bHLH) DNA-binding superfamily protein)
- ERF-1 (ethylene responsive element binding factor 1)
- ERF1 (ethylene response factor 1)
- ERF2 (ethylene responsive element binding factor 2)
- ERF4 (ethylene responsive element binding factor 4)
- ERF8 (ethylene response factor 8)
- GL3 (basic helix-loop-helix (bHLH) DNA-binding superfamily protein)
- GLR3.3 (glutamate receptor 3.3)
- GLR3.6 (glutamate receptor 3.6)
- GRI (Stigma-specific Stig1 family protein)
- GRX480 (Thioredoxin superfamily protein)
- JAR1 (Auxin-responsive GH3 family protein)
- JAZ1 (jasmonate-zim-domain protein 1)
- JAZ3 (jasmonate-zim-domain protein 3)
- JAZ4 (jasmonate-zim-domain protein 4)
- JMT (jasmonic acid carboxyl methyltransferase)
- LBA1 (RNA helicase)
- LBD20 (LOB domain-containing protein 20)
- LIF2 (RNA-binding (RRM/RBD/RNP motifs) family protein)
- MEO (E3 ubiquitin ligase SCF complex subunit SKP1/ASK1 family protein)
- MKK3 (mitogen-activated protein kinase kinase 3)
- MPK4 (MAP kinase 4)
- MPK6 (MAP kinase 6)
- MYB0 (myb domain protein 0)
- MYB21 (myb domain protein 21)
- MYB24 (myb domain protein 24)
- MYB29 (myb domain protein 29)
- MYB57 (myb domain protein 57)
- NAC3 (NAC domain containing protein 3)
- NINJA (Putative interactor of JAZ)
- OCP3 (overexpressor of cationic peroxidase 3)
- PAP1
- PFT1 (phytochrome and flowering time regulatory protein (PFT1))
- PHYB (phytochrome B)
- PP2-A5 (phloem protein 2 A5)
- PYL6 (PYR1-like 6)
- RBX1 (RING-box 1)
- RCD1 (WWE protein-protein interaction domain protein family)
- RCF3 (RNA-binding KH domain-containing protein)
- RGLG3 (Copine (Calcium-dependent phospholipid-binding protein) family)
- RGLG4 (Ca(2)-dependent phospholipid-binding protein (Copine) family)
- RGS1 (REGULATOR OF G-PROTEIN SIGNALING 1)
- SGT1B (phosphatase-like protein)
- SK10 (SKP1-like 10)
- SK11 (SKP1-like 11)
- SK12 (SKP1-like 12)
- SK13
- SK14 (SKP1-like 14)
- SK15 (SKP1-like 15)
- SK16 (SKP1-like 16)
- SK18 (E3 ubiquitin ligase SCF complex subunit SKP1/ASK1 family protein)
- SK19 (SKP1-like 19)
- SK20 (SKP1-like 20)
- SK21 (SKP1-like 21)
- SK3 (SKP1-like 3)
- SK4 (SKP1-like 4)
- SK5 (SKP1-like 5)
- SK6 (SKP1-like 6)
- SK7 (SKP1-like 7)
- SK8 (SKP1-like 8)
- SK9 (SKP1-like 9)
- SKP1 (S phase kinase-associated protein 1)
- TBL37 (TRICHOME BIREFRINGENCE-LIKE 37)
- TPL (Transducin family protein / WD-40 repeat family protein)
- TPR1
- TT8 (basic helix-loop-helix (bHLH) DNA-binding superfamily protein)
- UBP12 (ubiquitin-specific protease 12)
- UBP13 (ubiquitin-specific protease 13)
- UF3GT (UDP-glucose:flavonoid 3-o-glucosyltransferase)
- UPF3 (Smg-4/UPF3 family protein)
- WRKY50 (WRKY DNA-binding protein 50)
- WRKY51 (WRKY DNA-binding protein 51)
- WRKY59 (WRKY DNA-binding protein 59)
- WRKY70 (WRKY DNA-binding protein 70)
